# Open wounds of extremities

Organism: Homo sapiens
Source: Enrichr library PheWeb 2019
Set type: genes mapped to variants associated with a trait
Resource: http://pheweb.sph.umich.edu/

Genes (25):
DNAAF11, SLTM, ASIC2, HECW1, LETMD1, TMT1A, ATE1, LUZP2, TMEM74, HIGD1C, POU6F1, LPP, NSMCE4A, ANO3, COLEC12, TFCP2, ZNF608, MAP1S, CSRNP2, RRM2, ZNF438, CPSF2, EBF2, RORA, RNF111
